Gene set: dehydratase
Species: Homo sapiens
Database: Harmonizome dataset GeneRIF Biological Term Annotations
Set type: biological term
Association: gene-biological term associations from literature-supported statements describing functions of genes
Measurement: association by literature curation

Genes (10):
- PCBD1 (pterin-4 alpha-carbinolamine dehydratase 1)
- APIP (APAF1 interacting protein)
- SRR (serine racemase)
- L3HYPDH (trans-L-3-hydroxyproline dehydratase)
- CASP1 (caspase 1)
- ENOSF1 (enolase superfamily member 1)
- NAXD (NAD(P)HX dehydratase)
- HACD1 (3-hydroxyacyl-CoA dehydratase 1)
- SDS (serine dehydratase)
- ALAD (aminolevulinate dehydratase)
